Intralobar Nephroblastomatosis
Homo sapiens, Harmonizome dataset DisGeNET Gene-Disease Associations

Link: https://www.disgenet.org/browser/0/1/0/C4551835
Set type: disease
Association: gene-disease associations curated from genetic association studies
Measurement: genetic association by data aggregation from genome-wide association and other genetic association studies

Genes (7):
DLK1, MMP2, IGF2, SFRP4, MLLT1, WT1, CTNNB1
